Organism: Homo sapiens
Source: GTRD 20.06 (part 9 of 11)
Method: at least one ChIP-seq meta-cluster of the factor in the promoter, -1000 to +100 bp from the transcription start site

Bound genes, continued:
RETSAT, REV1, REV3L, REX1BD, REXO1, REXO2, REXO4, REXO5, RF02164, RFC1, RFC2, RFC3, RFC4, RFC5, RFESD, RFFL, RFK, RFKP3, RFNG, RFPL3, RFPL3S, RFT1, RFTN1, RFTN2, RFWD3,
RFX1, RFX2, RFX3, RFX5, RFX5-AS1, RFX6, RFX7, RFX8, RFXANK, RFXAP, RGCC, RGL1, RGL2, RGL3, RGL4, RGMA, RGMB, RGMB-AS1, RGP1, RGPD8, RGR, RGS10, RGS11, RGS12, RGS14,
RGS16, RGS19, RGS2, RGS20, RGS22, RGS3, RGS5, RGS6, RGS7, RGS7BP, RGS8, RGS9, RGS9BP, RHBDD1, RHBDD2, RHBDD3, RHBDF1, RHBDF1P1, RHBDF2, RHBDL1, RHBDL2, RHBDL3, RHBG, RHCE, RHCG,
RHEB, RHEBL1, RHEX, RHNO1, RHOA, RHOB, RHOBTB1, RHOBTB2, RHOBTB2-AS1, RHOBTB3, RHOC, RHOD, RHOF, RHOG, RHOJ, RHOQ, RHOQ-AS1, RHOT1, RHOT2, RHOV, RHOXF1P1, RHPN1, RHPN1-AS1, RHPN2, RIBC2,
RIC1, RIC3, RIC3-DT, RIC8A, RIC8B, RICTOR, RIDA, RIF1, RIGI, RIIAD1, RILP, RILPL1, RILPL2, RIMKLA, RIMKLB, RIMOC1, RIMS1, RIMS2, RIMS3, RIMS4, RIN1, RIN2, RIN3, RING1, RINL,
RINT1, RIOK1, RIOK2, RIOK3, RIOX1, RIOX2, RIPK1, RIPK2, RIPK4, RIPOR1, RIPOR2, RIPOR3, RIPOR3-AS1, RIPPLY2, RIPPLY3, RIT1, RITA1, RLBP1, RLF, RLIG1, RLIM, RLIMP1, RLIMP3, RLN3, RMC1,
RMDN1, RMDN2, RMDN3, RMI1, RMI2, RMND1, RMND5A, RMND5B, RMP24, RMP64, RMRP, RN7SK, RN7SKP11, RN7SKP114, RN7SKP117, RN7SKP127, RN7SKP13, RN7SKP130, RN7SKP134, RN7SKP144, RN7SKP175, RN7SKP179, RN7SKP187, RN7SKP190, RN7SKP192,
RN7SKP2, RN7SKP210, RN7SKP213, RN7SKP22, RN7SKP235, RN7SKP238, RN7SKP248, RN7SKP250, RN7SKP254, RN7SKP26, RN7SKP276, RN7SKP288, RN7SKP29, RN7SKP297, RN7SKP299, RN7SKP34, RN7SKP35, RN7SKP4, RN7SKP5, RN7SKP50, RN7SKP52, RN7SKP56, RN7SKP7, RN7SKP8, RN7SKP85,
RN7SKP92, RN7SKP96, RN7SL105P, RN7SL111P, RN7SL117P, RN7SL125P, RN7SL126P, RN7SL130P, RN7SL140P, RN7SL156P, RN7SL160P, RN7SL170P, RN7SL180P, RN7SL186P, RN7SL192P, RN7SL2, RN7SL216P, RN7SL219P, RN7SL220P, RN7SL234P, RN7SL237P, RN7SL239P, RN7SL241P, RN7SL244P, RN7SL248P,
RN7SL267P, RN7SL269P, RN7SL282P, RN7SL285P, RN7SL290P, RN7SL296P, RN7SL299P, RN7SL3, RN7SL304P, RN7SL305P, RN7SL30P, RN7SL32P, RN7SL338P, RN7SL339P, RN7SL33P, RN7SL341P, RN7SL346P, RN7SL357P, RN7SL35P, RN7SL364P, RN7SL36P, RN7SL378P, RN7SL37P, RN7SL386P, RN7SL394P,
RN7SL399P, RN7SL417P, RN7SL418P, RN7SL420P, RN7SL423P, RN7SL426P, RN7SL440P, RN7SL443P, RN7SL446P, RN7SL447P, RN7SL448P, RN7SL44P, RN7SL455P, RN7SL457P, RN7SL471P, RN7SL478P, RN7SL481P, RN7SL484P, RN7SL499P, RN7SL502P, RN7SL513P, RN7SL519P, RN7SL51P, RN7SL520P, RN7SL521P,
RN7SL525P, RN7SL52P, RN7SL531P, RN7SL541P, RN7SL546P, RN7SL549P, RN7SL555P, RN7SL561P, RN7SL570P, RN7SL574P, RN7SL575P, RN7SL577P, RN7SL583P, RN7SL612P, RN7SL624P, RN7SL636P, RN7SL63P, RN7SL646P, RN7SL648P, RN7SL653P, RN7SL657P, RN7SL663P, RN7SL664P, RN7SL665P, RN7SL668P,
RN7SL672P, RN7SL684P, RN7SL687P, RN7SL688P, RN7SL69P, RN7SL704P, RN7SL714P, RN7SL718P, RN7SL736P, RN7SL738P, RN7SL760P, RN7SL76P, RN7SL771P, RN7SL774P, RN7SL778P, RN7SL785P, RN7SL789P, RN7SL79P, RN7SL813P, RN7SL815P, RN7SL832P, RN7SL835P, RN7SL838P, RN7SL841P, RN7SL843P,
RN7SL847P, RN7SL854P, RN7SL856P, RN7SL862P, RN7SL869P, RNA5-8SP2, RNA5-8SP5, RNA5S12, RNA5S6, RNA5SP103, RNA5SP105, RNA5SP111, RNA5SP116, RNA5SP123, RNA5SP124, RNA5SP125, RNA5SP128, RNA5SP129, RNA5SP132, RNA5SP137, RNA5SP141, RNA5SP146, RNA5SP152, RNA5SP155, RNA5SP157,
RNA5SP159, RNA5SP164, RNA5SP174, RNA5SP175, RNA5SP178, RNA5SP180, RNA5SP181, RNA5SP183, RNA5SP185, RNA5SP19, RNA5SP192, RNA5SP198, RNA5SP200, RNA5SP201, RNA5SP204, RNA5SP207, RNA5SP21, RNA5SP216, RNA5SP227, RNA5SP228, RNA5SP230, RNA5SP234, RNA5SP237, RNA5SP242, RNA5SP243,
RNA5SP265, RNA5SP268, RNA5SP269, RNA5SP273, RNA5SP276, RNA5SP277, RNA5SP283, RNA5SP285, RNA5SP288, RNA5SP298, RNA5SP303, RNA5SP304, RNA5SP305, RNA5SP309, RNA5SP31, RNA5SP320, RNA5SP321, RNA5SP323, RNA5SP327, RNA5SP332, RNA5SP333, RNA5SP334, RNA5SP337, RNA5SP338, RNA5SP339,
RNA5SP349, RNA5SP353, RNA5SP354, RNA5SP358, RNA5SP371, RNA5SP378, RNA5SP379, RNA5SP38, RNA5SP387, RNA5SP392, RNA5SP393, RNA5SP40, RNA5SP402, RNA5SP408, RNA5SP409, RNA5SP415, RNA5SP416, RNA5SP417, RNA5SP419, RNA5SP42, RNA5SP420, RNA5SP421, RNA5SP425, RNA5SP427, RNA5SP429,
RNA5SP434, RNA5SP436, RNA5SP44, RNA5SP440, RNA5SP441, RNA5SP442, RNA5SP45, RNA5SP450, RNA5SP457, RNA5SP466, RNA5SP468, RNA5SP469, RNA5SP47, RNA5SP472, RNA5SP476, RNA5SP478, RNA5SP480, RNA5SP481, RNA5SP486, RNA5SP487, RNA5SP488, RNA5SP490, RNA5SP493, RNA5SP496, RNA5SP512,
RNA5SP513, RNA5SP525, RNA5SP528, RNA5SP531, RNA5SP532, RNA5SP60, RNA5SP69, RNA5SP71, RNA5SP75, RNA5SP77, RNA5SP84, RNA5SP85, RNA5SP86, RNA5SP90, RNA5SP91, RNA5SP96, RNASE10, RNASE11, RNASE4, RNASE7, RNASEH1, RNASEH1-DT, RNASEH2A, RNASEH2B, RNASEH2C,
RNASEK, RNASEK-C17orf49, RNASEL, RNASET2, RND1, RND2, RND3, RNF10, RNF103, RNF103-CHMP3, RNF11, RNF111, RNF112, RNF113A, RNF114, RNF115, RNF121, RNF122, RNF123, RNF125, RNF126, RNF126P1, RNF13, RNF130, RNF135,
RNF138, RNF139, RNF139-DT, RNF14, RNF141, RNF144A, RNF144B, RNF145, RNF146, RNF149, RNF14P3, RNF150, RNF152, RNF157, RNF157-AS1, RNF166, RNF167, RNF168, RNF169, RNF17, RNF170, RNF175, RNF180, RNF181, RNF182,
RNF183, RNF185, RNF186, RNF186-AS1, RNF187, RNF19A, RNF19B, RNF2, RNF20, RNF207, RNF208, RNF212, RNF212B, RNF213, RNF213-AS1, RNF214, RNF215, RNF216, RNF216P1, RNF217, RNF217-AS1, RNF220, RNF222, RNF223, RNF224,
RNF225, RNF227, RNF24, RNF25, RNF26, RNF31, RNF32, RNF32-AS1, RNF32-DT, RNF34, RNF38, RNF39, RNF4, RNF40, RNF41, RNF43, RNF44, RNF5, RNF6, RNF7, RNF8, RNFT1, RNFT1-DT, RNFT2, RNGTT,
RNH1, RNLS, RNMT, RNPC3, RNPC3-DT, RNPEP, RNPEPL1, RNPS1, RNU1-100P, RNU1-103P, RNU1-108P, RNU1-123P, RNU1-125P, RNU1-16P, RNU1-19P, RNU1-23P, RNU1-29P, RNU1-38P, RNU1-47P, RNU1-54P, RNU1-57P, RNU1-58P, RNU1-5P, RNU1-75P, RNU105C,
RNU11, RNU11-5P, RNU12, RNU2-17P, RNU2-2, RNU2-23P, RNU2-25P, RNU2-30P, RNU2-32P, RNU2-37P, RNU2-39P, RNU2-42P, RNU2-50P, RNU2-61P, RNU2-62P, RNU2-63P, RNU2-66P, RNU4-13P, RNU4-2, RNU4-20P, RNU4-25P, RNU4-36P, RNU4-39P, RNU4-41P, RNU4-44P,
RNU4-47P, RNU4-52P, RNU4-60P, RNU4-68P, RNU4-73P, RNU4-78P, RNU4-82P, RNU4ATAC, RNU4ATAC11P, RNU4ATAC14P, RNU4ATAC16P, RNU5B-1, RNU5B-4P, RNU5E-1, RNU5E-10P, RNU5E-6P, RNU5F-1, RNU5F-2P, RNU5F-4P, RNU5F-8P, RNU6-1, RNU6-1009P, RNU6-1013P, RNU6-1014P, RNU6-101P,
RNU6-1022P, RNU6-1028P, RNU6-1031P, RNU6-1039P, RNU6-1055P, RNU6-1062P, RNU6-1067P, RNU6-1073P, RNU6-1083P, RNU6-1086P, RNU6-1098P, RNU6-1099P, RNU6-1105P, RNU6-1106P, RNU6-1108P, RNU6-1109P, RNU6-110P, RNU6-1110P, RNU6-1116P, RNU6-1158P, RNU6-1160P, RNU6-1161P, RNU6-1165P, RNU6-1170P, RNU6-1172P,
RNU6-117P, RNU6-1180P, RNU6-1183P, RNU6-1186P, RNU6-1187P, RNU6-118P, RNU6-1191P, RNU6-1195P, RNU6-1196P, RNU6-1206P, RNU6-120P, RNU6-1213P, RNU6-1214P, RNU6-1216P, RNU6-1220P, RNU6-1222P, RNU6-1223P, RNU6-1231P, RNU6-1232P, RNU6-1233P, RNU6-1238P, RNU6-123P, RNU6-1241P, RNU6-1254P, RNU6-1261P,
RNU6-1263P, RNU6-1266P, RNU6-1267P, RNU6-1271P, RNU6-1272P, RNU6-1276P, RNU6-1278P, RNU6-1284P, RNU6-1290P, RNU6-1296P, RNU6-1298P, RNU6-1299P, RNU6-1300P, RNU6-1304P, RNU6-1309P, RNU6-1322P, RNU6-1327P, RNU6-143P, RNU6-146P, RNU6-150P, RNU6-152P, RNU6-158P, RNU6-16P, RNU6-171P, RNU6-174P,
RNU6-178P, RNU6-179P, RNU6-189P, RNU6-193P, RNU6-197P, RNU6-2, RNU6-201P, RNU6-20P, RNU6-213P, RNU6-216P, RNU6-225P, RNU6-22P, RNU6-237P, RNU6-244P, RNU6-245P, RNU6-24P, RNU6-250P, RNU6-263P, RNU6-268P, RNU6-272P, RNU6-287P, RNU6-289P, RNU6-28P, RNU6-293P, RNU6-301P,
RNU6-304P, RNU6-310P, RNU6-314P, RNU6-320P, RNU6-327P, RNU6-341P, RNU6-356P, RNU6-358P, RNU6-370P, RNU6-380P, RNU6-390P, RNU6-391P, RNU6-394P, RNU6-411P, RNU6-412P, RNU6-418P, RNU6-425P, RNU6-429P, RNU6-42P, RNU6-430P, RNU6-433P, RNU6-444P, RNU6-45P, RNU6-466P, RNU6-470P,
RNU6-480P, RNU6-495P, RNU6-501P, RNU6-509P, RNU6-520P, RNU6-532P, RNU6-533P, RNU6-536P, RNU6-542P, RNU6-551P, RNU6-554P, RNU6-563P, RNU6-564P, RNU6-57P, RNU6-580P, RNU6-588P, RNU6-596P, RNU6-597P, RNU6-600P, RNU6-601P, RNU6-604P, RNU6-609P, RNU6-612P, RNU6-625P, RNU6-628P,
RNU6-642P, RNU6-644P, RNU6-651P, RNU6-652P, RNU6-664P, RNU6-679P, RNU6-67P, RNU6-681P, RNU6-696P, RNU6-698P, RNU6-7, RNU6-709P, RNU6-711P, RNU6-719P, RNU6-726P, RNU6-744P, RNU6-752P, RNU6-759P, RNU6-763P, RNU6-765P, RNU6-767P, RNU6-775P, RNU6-776P, RNU6-782P, RNU6-784P,
RNU6-794P, RNU6-795P, RNU6-797P, RNU6-79P, RNU6-8, RNU6-801P, RNU6-810P, RNU6-821P, RNU6-823P, RNU6-826P, RNU6-832P, RNU6-835P, RNU6-840P, RNU6-843P, RNU6-845P, RNU6-849P, RNU6-856P, RNU6-861P, RNU6-863P, RNU6-86P, RNU6-871P, RNU6-875P, RNU6-878P, RNU6-9, RNU6-900P,
RNU6-908P, RNU6-910P, RNU6-912P, RNU6-916P, RNU6-917P, RNU6-918P, RNU6-919P, RNU6-922P, RNU6-925P, RNU6-927P, RNU6-928P, RNU6-92P, RNU6-930P, RNU6-937P, RNU6-946P, RNU6-948P, RNU6-951P, RNU6-955P, RNU6-961P, RNU6-968P, RNU6-97P, RNU6-984P, RNU6-992P, RNU6-993P, RNU6ATAC,
RNU6ATAC11P, RNU6ATAC32P, RNU6ATAC39P, RNU6ATAC7P, RNU6ATAC9P, RNU7-1, RNU7-102P, RNU7-103P, RNU7-104P, RNU7-10P, RNU7-11P, RNU7-123P, RNU7-124P, RNU7-129P, RNU7-12P, RNU7-136P, RNU7-140P, RNU7-151P, RNU7-159P, RNU7-160P, RNU7-169P, RNU7-174P, RNU7-175P, RNU7-182P, RNU7-196P,
RNU7-197P, RNU7-20P, RNU7-21P, RNU7-23P, RNU7-27P, RNU7-2P, RNU7-54P, RNU7-59P, RNU7-67P, RNU7-71P, RNU7-74P, RNVU1-1, RNVU1-15, RNVU1-21, RNVU1-22, RNVU1-23, RNVU1-2A, RNVU1-3, RNVU1-32, RNVU1-33, RNVU1-6, RNY1P1, RNY1P5, RNY1P6, RNY3,
RNY3P9, RNY4P20, RNY4P30, RNY4P6, RO60, ROBO1, ROBO2, ROBO3, ROBO4, ROCK1, ROCK1P1, ROCK2, ROGDI, ROM1, ROMO1, ROPN1, ROPN1L, ROR1, ROR1-AS1, ROR2, RORA, RORA-AS1, RORB, RORC, ROSSALIND,
RP1, RP1L1, RP2, RP9, RP9P, RPA1, RPA2, RPA3, RPAIN, RPAP1, RPAP2, RPAP3, RPF1, RPF2, RPGR, RPGRIP1, RPGRIP1L, RPH3A, RPH3AL, RPH3AL-AS1, RPIA, RPL10, RPL10A, RPL10AP11, RPL10AP9,
RPL10P15, RPL10P18, RPL11, RPL11P4, RPL12, RPL12P12, RPL12P26, RPL12P45, RPL12P6, RPL12P8, RPL13, RPL13A, RPL13AP11, RPL13AP16, RPL13AP20, RPL13AP27, RPL13AP3, RPL13AP6, RPL13P, RPL13P12, RPL13P2, RPL13P5, RPL13P7, RPL14, RPL14P1,
RPL15, RPL15P1, RPL17, RPL17-C18orf32, RPL17P15, RPL17P28, RPL17P30, RPL17P32, RPL17P36, RPL17P39, RPL17P4, RPL17P8, RPL18, RPL18A, RPL18AP1, RPL18AP10, RPL18AP14, RPL18AP2, RPL18AP7, RPL18P10, RPL18P11, RPL19, RPL19P13, RPL19P21, RPL19P5,
RPL21, RPL21P112, RPL21P120, RPL21P122, RPL21P125, RPL21P126, RPL21P128, RPL21P130, RPL21P134, RPL21P18, RPL21P21, RPL21P26, RPL21P34, RPL21P35, RPL21P36, RPL21P45, RPL21P48, RPL21P49, RPL21P60, RPL21P64, RPL21P78, RPL21P81, RPL21P83, RPL21P84, RPL21P90,
RPL21P96, RPL22, RPL22L1, RPL22P23, RPL23A, RPL23AP26, RPL23AP37, RPL23AP5, RPL23AP7, RPL23AP74, RPL23AP79, RPL23AP8, RPL23AP82, RPL24, RPL26, RPL26L1, RPL26L1-AS1, RPL26P13, RPL26P20, RPL27, RPL27A, RPL27AP2, RPL27P11, RPL28, RPL29,
RPL29P34, RPL29P35, RPL3, RPL30, RPL30P10, RPL30P3, RPL30P5, RPL30P6, RPL30P9, RPL31, RPL31P19, RPL31P21, RPL31P24, RPL31P27, RPL31P49, RPL31P5, RPL31P57, RPL32P20, RPL32P23, RPL32P24, RPL32P30, RPL32P6, RPL34-DT, RPL34P12, RPL34P17,
RPL34P22, RPL34P3, RPL34P35, RPL34P8, RPL35, RPL35AP, RPL35AP14, RPL35AP3, RPL35AP6, RPL35P10, RPL36, RPL36A, RPL36A-HNRNPH2, RPL36AL, RPL36AP20, RPL36AP21, RPL36AP52, RPL36AP54, RPL36P1, RPL36P12, RPL36P17, RPL36P20, RPL36P8, RPL37, RPL37A,
RPL37A-DT, RPL37P10, RPL37P18, RPL37P20, RPL37P6, RPL38, RPL39, RPL39L, RPL3L, RPL3P7, RPL4, RPL41, RPL4P6, RPL5, RPL5P13, RPL5P18, RPL5P20, RPL5P28, RPL5P3, RPL5P30, RPL5P5, RPL5P6, RPL5P7, RPL6, RPL6P22,
RPL6P28, RPL6P6, RPL7, RPL7A, RPL7AP26, RPL7AP3, RPL7AP39, RPL7AP47, RPL7AP50, RPL7AP53, RPL7AP60, RPL7AP65, RPL7AP70, RPL7AP80, RPL7AP82, RPL7AP83, RPL7L1, RPL7L1P2, RPL7L1P21, RPL7P25, RPL7P39, RPL7P44, RPL7P49, RPL7P56, RPL8,
RPL8P4, RPL8P5, RPL9, RPL9P27, RPL9P30, RPL9P6, RPLP0, RPLP0P10, RPLP0P2, RPLP1, RPLP2, RPN1, RPN2, RPP14, RPP21, RPP25L, RPP30, RPP40, RPPH1, RPRD1A, RPRD1B, RPRD2, RPRM, RPS10P10, RPS10P11,
RPS10P13, RPS10P21, RPS10P22, RPS10P3, RPS10P30, RPS10P4, RPS10P5, RPS11, RPS11P7, RPS12, RPS12P20, RPS13, RPS13P4, RPS13P8, RPS14, RPS15, RPS15A, RPS15AP22, RPS15AP30, RPS15AP32, RPS15AP8, RPS15P9, RPS16, RPS16P1, RPS17,
RPS17P10, RPS17P15, RPS17P6, RPS17P7, RPS18, RPS18P1, RPS18P14, RPS18P4, RPS19, RPS19BP1, RPS19P2, RPS2, RPS20, RPS20P25, RPS20P28, RPS20P31, RPS20P33, RPS21, RPS21-DT, RPS21P6, RPS21P7, RPS23, RPS23P10, RPS23P3, RPS24,
RPS24P12, RPS25, RPS25P10, RPS26, RPS26P23, RPS26P31, RPS26P45, RPS27, RPS27A, RPS27AP12, RPS27AP4, RPS27AP6, RPS27L, RPS27P30, RPS27P5, RPS28, RPS29, RPS29P10, RPS29P14, RPS29P20, RPS2P1, RPS2P10, RPS2P16, RPS2P17, RPS2P21,
RPS2P3, RPS2P32, RPS2P37, RPS2P40, RPS2P42, RPS2P49, RPS2P51, RPS2P52, RPS2P53, RPS2P6, RPS2P8, RPS3, RPS3A, RPS3AP20, RPS3AP26, RPS3AP28, RPS3AP29, RPS3AP32, RPS3AP6, RPS3P2, RPS4X, RPS4XP12, RPS4XP16, RPS4XP19, RPS4XP3,
RPS4Y1P1, RPS5, RPS5P2, RPS5P5, RPS5P6, RPS5P7, RPS6, RPS6KA1, RPS6KA2, RPS6KA2-IT1, RPS6KA3, RPS6KA4, RPS6KA5, RPS6KB1, RPS6KB2, RPS6KC1, RPS6KL1, RPS6P1, RPS6P17, RPS7, RPS7P1, RPS7P11, RPS7P9, RPS8, RPS8P6,
RPS8P8, RPS9, RPSA, RPSAP12, RPSAP18, RPSAP24, RPSAP3, RPSAP31, RPSAP33, RPSAP43, RPSAP52, RPSAP54, RPSAP74, RPTOR, RPUSD1, RPUSD2, RPUSD3, RPUSD4, RRAD, RRAGA, RRAGC, RRAGC-DT, RRAS, RRAS2, RRBP1,
RREB1, RRM1, RRM2, RRM2B, RRN3, RRN3P1, RRP1, RRP12, RRP15, RRP1B, RRP36, RRP7A, RRP7BP, RRP8, RRP9, RRS1, RRS1-DT, RSAD1, RSAD2, RSBN1, RSBN1L, RSC1A1, RSF1, RSKR, RSL1D1,
RSL24D1, RSPH1, RSPH1-DT, RSPH14, RSPH3, RSPH4A, RSPH6A, RSPH9, RSPO1, RSPO2, RSPO3, RSPRY1, RSRC1, RSRC2, RSRP1, RSU1, RTBDN, RTBDN-AS1, RTCA, RTCB, RTEL1, RTEL1-TNFRSF6B, RTF1, RTF2, RTKN,
RTKN2, RTL10, RTL3, RTL5, RTL8A, RTL8B, RTL8C, RTL9, RTN1, RTN2, RTN3, RTN4, RTN4IP1, RTN4IP1P1, RTN4R, RTN4RL1, RTN4RL1-AS1, RTN4RL2, RTP1, RTP5, RTRAF, RTTN, RUBCN, RUBCNL, RUFY1,
RUFY2, RUFY3, RUFY4, RUNDC1, RUNDC3A, RUNDC3B, RUNX1T1, RUNX2, RUNX3, RUSC1, RUSC1-AS1, RUSC2, RUSF1, RUSF1-DT, RUVBL1, RUVBL1-AS1, RUVBL2, RWDD1, RWDD2A, RWDD2B, RWDD3, RWDD3-DT, RWDD4, RXFP1, RXFP3,
RXFP4, RXRA, RXRB, RXRG, RXYLT1, RXYLT1-AS1, RYK, RYR1, RYR2, RYR3, RYR3-DT, S100A1, S100A10, S100A11, S100A12, S100A13, S100A14, S100A16, S100A2, S100A3, S100A4, S100A5, S100A6, S100A8, S100A9,
S100B, S100PBP, S1PR1, S1PR2, S1PR3, S1PR4, S1PR5, SAA1, SAA2, SAA2-SAA4, SAA4, SAAL1, SAC3D1, SACK1A, SACK1A-AS1, SACK1B, SACK1C, SACK1D, SACK1E, SACK1F, SACK1G, SACK1H, SACM1L, SACS, SAE1,
SAFB, SAFB2, SAG, SALL1, SALL2, SALL3, SALL4, SALL4P1, SALL4P5, SAMD10, SAMD11, SAMD12, SAMD13, SAMD14, SAMD15, SAMD3, SAMD4A, SAMD4B, SAMD5, SAMD8, SAMM50, SAMMSON, SAMTOR, SANBR, SAP130,
SAP18, SAP18P1, SAP25, SAP30, SAP30-DT, SAP30BP, SAP30BP-AS1, SAP30L, SAP30L-AS1, SAPCD1, SAPCD2, SAPCD2P2, SAPCD2P4, SAR1A, SAR1B, SARAF, SARDH, SARM1, SARS1, SARS2, SART1, SART3, SASH1, SASS6, SAT1,
SAT1-DT, SAT2, SATB1, SATB2, SATB2-AS1, SAV1, SAXO1, SAXO2, SAXO3, SAXO4, SAXO5, SAXO6, SAYSD1, SBDS, SBDSP1, SBF1, SBF1P1, SBF1P2, SBF2, SBF2-AS1, SBK1, SBK2, SBK3, SBNO1, SBNO1-AS1,
SBNO2, SBSN, SBSPON, SC5D, SCAANT1, SCAF1, SCAF11, SCAF4, SCAF8, SCAI, SCAMP1, SCAMP1-AS1, SCAMP2, SCAMP3, SCAMP4, SCAMP5, SCAND1, SCAND3, SCAND3-AS1, SCAP, SCAPER, SCARA3, SCARA5, SCARB1, SCARB2,
SCARF1, SCARF2, SCARNA11, SCARNA13, SCARNA16, SCARNA17, SCARNA2, SCART1, SCAT1, SCAT8, SCCPDH, SCD, SCD5, SCEL-AS1, SCFD1, SCFD2, SCG2, SCG3, SCG5, SCGB1D2, SCGB1D5P, SCGB2B2, SCGB3A1, SCGN, SCHIP1,
SCHLAP1, SCIN, SCIRT, SCLT1, SCLY, SCMH1, SCMH1-DT, SCML2, SCML2P1, SCN11A, SCN1B, SCN2A, SCN2B, SCN3A, SCN3B, SCN4A, SCN4B, SCN5A, SCN7A, SCN8A, SCN9A, SCNN1A, SCNN1B, SCNN1D, SCNN1G,
SCO1, SCO2, SCOC, SCP2, SCPEP1, SCRIB, SCRN1, SCRN2, SCRN3, SCRT1, SCRT2, SCTR-AS1, SCUBE1, SCUBE1-AS1, SCUBE1-AS2, SCUBE2, SCUBE3, SCX, SCYL1, SCYL2, SCYL2P1, SDAD1, SDAD1P1, SDC1, SDC2,
SDC3, SDC4, SDCBP, SDCBP2, SDCBP2-AS1, SDCBPP1, SDCBPP3, SDCCAG8, SDE2, SDF2, SDF4, SDHA, SDHAF1, SDHAF2, SDHAF3, SDHAP1, SDHAP2, SDHAP3, SDHAP4, SDHB, SDHC, SDHD, SDK1, SDK2, SDR16C5,
SDR39U1, SDR42E1, SDR9C7, SDS, SDSL, SEC11A, SEC11C, SEC13, SEC14L1, SEC14L1P1, SEC14L2, SEC14L3, SEC14L4, SEC14L5, SEC14L6, SEC16A, SEC1P, SEC22A, SEC22B, SEC22C, SEC23A, SEC23A-AS1, SEC23B, SEC23IP, SEC24A,
SEC24B, SEC24B-AS1, SEC24C, SEC24D, SEC31A, SEC31B, SEC61A1, SEC61A2, SEC61B, SEC61G, SEC61G-DT, SEC62, SEC63, SEC63P2, SECISBP2, SECISBP2L, SECTM1, SEH1L, SEL1L, SEL1L2, SEL1L3, SELENBP1, SELENOF, SELENOH, SELENOI,
SELENOK, SELENOM, SELENON, SELENOO, SELENOOLP, SELENOP, SELENOS, SELENOT, SELENOV, SELENOW, SELL, SELPLG, SEM1, SEMA3A, SEMA3B, SEMA3C, SEMA3D, SEMA3E, SEMA3F, SEMA3F-AS1, SEMA3G, SEMA4A, SEMA4B, SEMA4C, SEMA4D,
SEMA4F, SEMA4G, SEMA5A, SEMA5B, SEMA6A, SEMA6A-AS1, SEMA6A-AS2, SEMA6B, SEMA6C, SEMA6D, SEMA7A, SENCR, SENP1, SENP2, SENP3, SENP5, SENP6, SENP8, SEPHS1, SEPHS1P6, SEPSECS, SEPTIN1, SEPTIN10, SEPTIN11, SEPTIN2,
SEPTIN3, SEPTIN4, SEPTIN4-AS1, SEPTIN5, SEPTIN7, SEPTIN7-DT, SEPTIN7P11, SEPTIN7P13, SEPTIN7P2, SEPTIN7P6, SEPTIN7P7, SEPTIN7P9, SEPTIN8, SEPTIN9, SEPTIN9-DT, SERAC1, SERBP1, SERF2, SERGEF, SERHL, SERHL2, SERINC1, SERINC2, SERINC3, SERINC4,
SERINC5, SERP1, SERP2, SERPINA1, SERPINA12, SERPINA5, SERPINB1, SERPINB10, SERPINB11, SERPINB13, SERPINB2, SERPINB5, SERPINB6, SERPINB7, SERPINB8, SERPINB9, SERPIND1, SERPINE1, SERPINE2, SERPINF1, SERPING1, SERPINH1, SERPINI1, SERTAD1, SERTAD2,
SERTAD3, SERTAD3-AS1, SERTAD4, SERTM1, SESN1, SESN2, SESTD1, SET, SETBP1, SETBP1-DT, SETD1A, SETD1B, SETD2, SETD3, SETD4, SETD5, SETD6, SETD9, SETDB2, SETMAR, SETP11, SETSIP, SETX, SEZ6, SEZ6L,
SEZ6L2, SF1, SF3A1, SF3A2, SF3A3, SF3B1, SF3B2, SF3B3, SF3B4, SF3B5, SF3B6, SFI1, SFMBT1, SFMBT2, SFN, SFR1, SFRP1, SFRP4, SFRP5, SFSWAP, SFT2D1, SFT2D2, SFT2D3, SFTA2, SFTA3,
SFTPA1, SFTPB, SFTPC, SFTPD, SFXN1, SFXN2, SFXN3, SFXN4, SFXN5, SGCA, SGCB, SGCE, SGCG, SGF29, SGIP1, SGK1, SGK2, SGK3, SGMS1, SGMS2, SGO1, SGO2, SGPL1, SGPP1, SGSH,
SGSM1, SGSM2, SGSM3, SGTA, SGTB, SH2B1, SH2B2, SH2B3, SH2D1A, SH2D2A, SH2D3A, SH2D3C, SH2D4A, SH2D4B, SH2D5, SH2D6, SH2D7, SH3BGR, SH3BGRL, SH3BGRL2, SH3BGRL3, SH3BP1, SH3BP2, SH3BP4, SH3BP5,
SH3BP5L, SH3D19, SH3GL1, SH3GL1P1, SH3GL2, SH3GL3, SH3GLB1, SH3GLB2, SH3KBP1, SH3PXD2A, SH3PXD2A-AS1, SH3PXD2B, SH3RF1, SH3RF2, SH3RF3, SH3TC1, SH3TC2, SH3TC2-DT, SH3YL1, SHANK1, SHANK2, SHANK2-AS1, SHANK2-AS3, SHARPIN, SHB,
SHBG, SHC1, SHC2, SHC3, SHC4, SHCBP1, SHCBP1L, SHD, SHE, SHF, SHFL, SHH, SHISA2, SHISA3, SHISA4, SHISA5, SHISA6, SHISA7, SHISA8, SHISA9, SHISAL1, SHISAL2A, SHISAL2B, SHKBP1, SHLD1,
SHLD2, SHLD3, SHMT1, SHMT2, SHOC1, SHOC2, SHOX2, SHPK, SHPRH, SHQ1, SHROOM1, SHROOM2, SHROOM3, SHTN1, SIAE, SIAH1, SIAH2, SIAH3, SIDT1, SIDT2, SIGIRR, SIGLEC1, SIGLEC11, SIGLEC12, SIGLEC15,
SIGLEC7, SIGLECL1, SIGMAR1, SIK2, SIK3, SIKE1, SIL1, SIM1, SIM2, SIN3A, SIN3B, SINHCAF, SIPA1, SIPA1L1, SIPA1L2, SIPA1L3, SIRAL1, SIRAL2, SIRLNT, SIRPA, SIRPB1, SIRPG-AS1, SIRT1, SIRT2, SIRT3,
SIRT4, SIRT5, SIRT6, SIRT7, SIT1, SIVA1, SIX2, SIX3-AS1, SIX4, SIX5, SKA1, SKA2, SKA3, SKAP2, SKI, SKIC2, SKIC3, SKIC8, SKIDA1, SKIL, SKOR1, SKOR2, SKP1, SKP2, SLA,
SLA2, SLAIN1, SLAIN2, SLAMF9, SLBP, SLC10A3, SLC10A4, SLC10A5, SLC10A5P1, SLC10A7, SLC11A1, SLC11A2, SLC12A1, SLC12A2, SLC12A2-DT, SLC12A3, SLC12A4, SLC12A5, SLC12A5-AS1, SLC12A6, SLC12A7, SLC12A8, SLC12A9, SLC12A9-AS1, SLC13A2,
SLC13A3, SLC13A4, SLC13A5, SLC14A1, SLC15A1, SLC15A2, SLC15A3, SLC15A4, SLC16A1, SLC16A11, SLC16A12, SLC16A12-AS1, SLC16A13, SLC16A14, SLC16A1P1, SLC16A2, SLC16A3, SLC16A4, SLC16A5, SLC16A6, SLC16A7, SLC16A8, SLC16A9, SLC17A1, SLC17A3,
SLC17A5, SLC17A7, SLC17A8, SLC17A9, SLC18A2, SLC18A2-AS1, SLC18A3, SLC18B1, SLC19A1, SLC19A2, SLC19A3, SLC1A1, SLC1A2, SLC1A2-AS2, SLC1A3, SLC1A4, SLC1A5, SLC1A6, SLC1A7, SLC20A1, SLC20A2, SLC22A1, SLC22A11, SLC22A15, SLC22A16,
SLC22A17, SLC22A23, SLC22A3, SLC22A31, SLC22A4, SLC22A5, SLC22A8, SLC23A1, SLC23A2, SLC24A1, SLC24A4, SLC25A1, SLC25A10, SLC25A11, SLC25A12, SLC25A13, SLC25A15, SLC25A16, SLC25A17, SLC25A18, SLC25A19, SLC25A1P5, SLC25A2, SLC25A20, SLC25A21,
SLC25A21-AS1, SLC25A22, SLC25A23, SLC25A24, SLC25A25, SLC25A26, SLC25A27, SLC25A28, SLC25A29, SLC25A3, SLC25A30, SLC25A32, SLC25A33, SLC25A34, SLC25A35, SLC25A36, SLC25A36P1, SLC25A37, SLC25A39, SLC25A39P2, SLC25A3P1, SLC25A40, SLC25A42, SLC25A43, SLC25A44,
SLC25A45, SLC25A46, SLC25A47, SLC25A48, SLC25A5, SLC25A5-AS1, SLC25A51, SLC25A51P4, SLC25A52, SLC25A6, SLC25A6P3, SLC26A1, SLC26A10P, SLC26A11, SLC26A2, SLC26A4, SLC26A5, SLC26A6, SLC26A7, SLC26A8, SLC26A9, SLC27A1, SLC27A2, SLC27A3, SLC27A4,
SLC27A5, SLC27A6, SLC28A2, SLC28A2-AS1, SLC28A3, SLC29A1, SLC29A2, SLC29A3, SLC29A4, SLC2A1, SLC2A1-DT, SLC2A10, SLC2A11, SLC2A13, SLC2A13P1, SLC2A14, SLC2A2, SLC2A4, SLC2A4RG, SLC2A5, SLC2A6, SLC2A8, SLC2A9, SLC30A1, SLC30A10,
SLC30A2, SLC30A3, SLC30A4, SLC30A5, SLC30A6, SLC30A6-DT, SLC30A6P1, SLC30A7, SLC31A1, SLC31A2, SLC32A1, SLC33A1, SLC33A2, SLC34A1, SLC34A2, SLC34A3, SLC35A1, SLC35A2, SLC35A3, SLC35A4, SLC35A5, SLC35B1, SLC35B2, SLC35B3, SLC35B4,
SLC35C1, SLC35D1, SLC35D2, SLC35D3, SLC35D4, SLC35E1, SLC35E2B, SLC35E3, SLC35E4, SLC35F1, SLC35F2, SLC35F3, SLC35F5, SLC35F6, SLC35G1, SLC35G2, SLC35H1, SLC36A1, SLC36A2, SLC36A3, SLC36A4, SLC37A1, SLC37A2, SLC37A3, SLC37A4,
SLC38A1, SLC38A10, SLC38A11, SLC38A12, SLC38A2, SLC38A2-AS1, SLC38A3, SLC38A4, SLC38A4-AS1, SLC38A5, SLC38A6, SLC38A7, SLC38A8, SLC38A9, SLC39A1, SLC39A10, SLC39A11, SLC39A12-AS1, SLC39A13, SLC39A13-AS1, SLC39A14, SLC39A2, SLC39A3, SLC39A4, SLC39A5,
SLC39A6, SLC39A7, SLC39A9, SLC3A1, SLC3A2, SLC40A1, SLC41A1, SLC41A2, SLC41A3, SLC41A3-AS1, SLC43A1, SLC43A2, SLC43A3, SLC44A1, SLC44A2, SLC44A3, SLC44A3-AS1, SLC44A4, SLC45A1, SLC45A3, SLC45A4, SLC46A1, SLC46A2, SLC46A3, SLC47A1,
SLC47A1P1, SLC47A2, SLC48A1, SLC49A3, SLC49A4, SLC4A1, SLC4A10, SLC4A11, SLC4A1AP, SLC4A2, SLC4A3, SLC4A4, SLC4A5, SLC4A7, SLC4A8, SLC4A8-AS1, SLC4A9, SLC50A1, SLC51A, SLC51B, SLC52A1, SLC52A2, SLC52A3, SLC5A1, SLC5A10,
SLC5A11, SLC5A2, SLC5A3, SLC5A4-AS1, SLC5A5, SLC5A6, SLC5A7, SLC60A1, SLC60A2, SLC60A2-DT, SLC61A1, SLC66A1, SLC66A1LP, SLC66A2, SLC66A3, SLC67A1, SLC67A1-AS, SLC67A2, SLC68A1, SLC6A1, SLC6A11, SLC6A12, SLC6A12-AS1, SLC6A13, SLC6A14,
SLC6A15, SLC6A16, SLC6A17, SLC6A17-AS1, SLC6A18, SLC6A19, SLC6A2, SLC6A20, SLC6A3, SLC6A4, SLC6A6, SLC6A7, SLC6A8, SLC6A9, SLC71A1, SLC71A2, SLC71A3P, SLC75A1, SLC7A1, SLC7A10, SLC7A11, SLC7A11-AS1, SLC7A13, SLC7A2, SLC7A5,
SLC7A5-AS1, SLC7A5P1, SLC7A6, SLC7A6OS, SLC7A7, SLC7A8, SLC7A9, SLC8A1, SLC8A2, SLC8A3, SLC8B1, SLC9A1, SLC9A2, SLC9A3, SLC9A3-OT1, SLC9A5, SLC9A6, SLC9A7, SLC9A7P1, SLC9A8, SLC9B1, SLC9B1P3, SLC9B2, SLC9C1, SLC9C2,
SLC9D1, SLCO1A2, SLCO1B3, SLCO1B3-SLCO1B7, SLCO2A1, SLCO2B1, SLCO3A1, SLCO4A1, SLCO4A1-AS1, SLCO4C1, SLCO5A1, SLCO5A1-AS1, SLEAR, SLED1, SLF1, SLF2, SLFN11, SLFN12, SLFN13, SLFN14, SLFN5, SLFNL1, SLIRP, SLIRP-OT1, SLIT1,
SLIT1-AS1, SLIT2, SLIT2-IT1, SLIT3, SLITRK2, SLITRK4, SLITRK5, SLITRK6, SLMAP, SLN, SLPI, SLTM, SLU7, SLURP1, SLX4, SLX4IP, SLX9, SMAD1, SMAD2, SMAD3, SMAD3-AS1, SMAD4, SMAD5, SMAD6, SMAD7,
SMAD9, SMAGP, SMAP1, SMAP2, SMARCA2, SMARCA4, SMARCA5, SMARCAD1, SMARCAD1-DT, SMARCAL1, SMARCB1, SMARCC1, SMARCC2, SMARCD1, SMARCD2, SMARCD3, SMARCE1, SMBD1P, SMC1B, SMC2, SMC3, SMC4, SMC5, SMC6, SMCHD1,
SMCO2, SMCO3, SMCO4, SMCR2, SMCR8, SMDT1, SMG1, SMG1P1, SMG1P3, SMG1P4, SMG1P5, SMG1P7, SMG5, SMG6, SMG7, SMG7-AS1, SMG8, SMG9, SMIM1, SMIM10L1, SMIM10L2B, SMIM12, SMIM13, SMIM14, SMIM14-DT,
SMIM15, SMIM15P2, SMIM19, SMIM2-AS1, SMIM20, SMIM22, SMIM23, SMIM24, SMIM26, SMIM29, SMIM29-AS1, SMIM30, SMIM31, SMIM32, SMIM43, SMIM47, SMIM5, SMIM7, SMKR1, SMNDC1, SMO, SMOX, SMPD1, SMPD2, SMPD3,
SMPD4, SMPD4BP, SMPD4P1, SMPDL3A, SMPDL3B, SMS, SMTN, SMTNL2, SMU1, SMUG1, SMUG1-AS1, SMUG1P1, SMURF1, SMURF2, SMYD1, SMYD2, SMYD3, SMYD4, SMYD5, SNAI1, SNAI2, SNAI3, SNAI3-AS1, SNAP23, SNAP25,
SNAP25-AS1, SNAP29, SNAP47, SNAP91, SNAPC1, SNAPC2, SNAPC3, SNAPC4, SNAPC5, SNAPIN, SNCA, SNCA-AS1, SNCAIP, SNCAIP-AS3, SNCB, SNCG, SND1, SNED1, SNF8, SNHG1, SNHG10, SNHG11, SNHG12, SNHG15, SNHG16,
SNHG17, SNHG18, SNHG19, SNHG20, SNHG25, SNHG26, SNHG28, SNHG29, SNHG3, SNHG31, SNHG32, SNHG33, SNHG4, SNHG5, SNHG7, SNHG8, SNN, SNORA11G, SNORA13, SNORA14B, SNORA15B-1, SNORA15B-2, SNORA16A, SNORA17A, SNORA17B,
SNORA20B, SNORA21, SNORA22B, SNORA24, SNORA24B, SNORA26, SNORA28, SNORA30B, SNORA33, SNORA37, SNORA38, SNORA44, SNORA48, SNORA50C, SNORA52, SNORA53, SNORA54, SNORA55, SNORA57, SNORA5B, SNORA60, SNORA63, SNORA63B, SNORA65, SNORA67,
SNORA69, SNORA71D, SNORA71E, SNORA73A, SNORA73B, SNORA74, SNORA74B, SNORA77, SNORA77B, SNORA78, SNORA80D, SNORA9, SNORA9B, SNORC, SNORD100, SNORD104, SNORD105, SNORD110, SNORD114-24, SNORD114-31, SNORD114-5, SNORD114-9, SNORD115-1, SNORD115-12, SNORD115-13,
SNORD115-14, SNORD115-15, SNORD115-18, SNORD115-2, SNORD115-22, SNORD115-26, SNORD115-28, SNORD115-31, SNORD115-33, SNORD115-34, SNORD115-36, SNORD115-37, SNORD115-39, SNORD115-41, SNORD115-46, SNORD115-5, SNORD115-9, SNORD116-8, SNORD118, SNORD12, SNORD121A, SNORD125, SNORD12B, SNORD12C, SNORD13,
SNORD13D, SNORD13P1, SNORD13P3, SNORD14C, SNORD14D, SNORD14E, SNORD15A, SNORD17, SNORD19C, SNORD1C, SNORD2, SNORD23, SNORD24, SNORD25, SNORD26, SNORD27, SNORD28, SNORD37, SNORD3E, SNORD41, SNORD42B, SNORD43, SNORD45C, SNORD46, SNORD48,
SNORD49A, SNORD52, SNORD53, SNORD53B, SNORD54, SNORD55, SNORD56, SNORD57, SNORD58A, SNORD58B, SNORD59A, SNORD60, SNORD62A, SNORD62B, SNORD63B, SNORD65C, SNORD66, SNORD69, SNORD70, SNORD73B, SNORD83A, SNORD84, SNORD86, SNORD87, SNORD88C,
SNORD93, SNORD96A, SNPH, SNRK, SNRNP200, SNRNP25, SNRNP27, SNRNP35, SNRNP40, SNRNP48, SNRNP70, SNRPA, SNRPA1, SNRPA1-DT, SNRPB, SNRPB2, SNRPC, SNRPD1, SNRPD2, SNRPD3, SNRPE, SNRPF, SNRPF-DT, SNRPG, SNRPN,
SNTA1, SNTB1, SNTB2, SNTG1, SNTG2, SNTG2-AS1, SNU13, SNUPN, SNURF, SNW1, SNX1, SNX10, SNX10-AS1, SNX11, SNX12, SNX13, SNX14, SNX15, SNX16, SNX17, SNX18, SNX18P2, SNX19, SNX2, SNX21,
SNX22, SNX24, SNX25, SNX25P1, SNX27, SNX29, SNX2P1, SNX3, SNX30, SNX30-DT, SNX31, SNX32, SNX33, SNX4, SNX5, SNX6, SNX7, SNX8, SNX9, SOAT1, SOAT2, SOBP, SOCS1, SOCS2, SOCS2-AS1,
SOCS3, SOCS3-DT, SOCS4, SOCS5, SOCS5P5, SOCS6, SOCS7, SOD1, SOD1P1, SOD2, SOD3, SOFU1, SOHLH1, SON, SORBS1, SORBS2, SORBS2-AS1, SORBS3, SORCS1, SORCS2, SORCS3, SORD, SORD2P, SORL1, SORL1-AS1,
SORT1, SOS1, SOS2, SOST, SOWAHB, SOWAHC, SOWAHCP5, SOWAHD, SOX1, SOX10, SOX11, SOX12, SOX13, SOX2, SOX2-OT, SOX21, SOX21-AS1, SOX3, SOX5, SOX5-AS1, SOX6, SOX7, SOX7-AS1, SOX8, SOX9,
SOX9-AS1, SP1, SP100, SP110, SP140, SP140L, SP2, SP3, SP4, SP5, SP6, SP7, SP8, SPA17, SPAAR, SPACA1, SPACA3, SPACA5, SPACA6, SPACA6-AS1, SPACA7BP, SPACA9, SPACDR, SPAG1, SPAG16,
SPAG17, SPAG4, SPAG5, SPAG6, SPAG7, SPAG8, SPAG9, SPANXB1, SPARC, SPARCL1, SPART, SPART-AS1, SPAST, SPATA1, SPATA12, SPATA13, SPATA17, SPATA18, SPATA2, SPATA20, SPATA21, SPATA22, SPATA24, SPATA2L, SPATA3,
SPATA31A6, SPATA31G1, SPATA32, SPATA33, SPATA4, SPATA6, SPATA7, SPATC1, SPATC1L, SPATS1, SPATS2, SPATS2L, SPC24, SPC25, SPCS1, SPCS2, SPCS3, SPCS3-AS1, SPDL1, SPDYA, SPDYE4, SPECC1, SPECC1L, SPECC1L-ADORA2A, SPEF1,
SPEF2, SPEG, SPEM1, SPEM2, SPEM3, SPEN, SPESP1, SPG11, SPG21, SPHK1, SPHK2, SPHKAP, SPI1, SPIB, SPICE1, SPICP3, SPIDR, SPIN1, SPIN2A, SPIN2B, SPIN4, SPINDOC, SPINK1, SPINK13, SPINK5,
SPINK6, SPINK8, SPINK9, SPINT1, SPINT1-AS1, SPINT2, SPIRE1, SPIRE2, SPMAP2, SPMAP2L, SPMIP10, SPMIP3, SPMIP3P1, SPMIP4, SPMIP5, SPMIP6, SPMIP8, SPN, SPNS1, SPNS2, SPNS3, SPO11, SPOCD1, SPOCK1, SPOCK2,
SPOCK3, SPON2, SPOP, SPOPL, SPOUT1, SPP1, SPPL2A, SPPL2B, SPPL2C, SPPL3, SPR, SPRED1, SPRED2, SPRED3, SPRING1, SPRR1B, SPRR2C, SPRTN, SPRY1, SPRY2, SPRY4, SPRYD3, SPRYD4, SPRYD7, SPSB1

Factor: TP63 (tumor protein p63)
